Disease: Smith-McCort dysplasia 1
Species: Rattus norvegicus
Database: Alliance of Genome Resources disease annotations
Description: A Smith-McCort dysplasia that is characterized by short limbs and a short trunk with a barrel-shaped chest and has material basis in homozygous or compound heterozygous mutation in the DYM gene (607461) on chromosome 18q21.
Identifier: DOID:0081270
Synonyms: SMC1
Parent terms: is a Smith-McCort dysplasia
Evidence codes: IEA electronic annotation

Associated genes (1):
- Dym (dymeclin): implicated via orthology, IEA based on DYM (Hsa)
